# CSH2

Organism: Homo sapiens
Source: Harmonizome dataset Guide to Pharmacology Protein Ligands of Receptors
Set type: ligand (protein)
Association: receptor-ligand (protein) associations by expert curation
Measurement: association by literature curation

chorionic somatomammotropin hormone 2. The protein encoded by this gene is a member of the somatotropin/prolactin family of hormones and plays an important role in growth control. The gene is located at the growth hormone locus on chromosome 17 along with four other related genes in the same transcriptional orientation; an arrangement which is thought to have evolved by a series of gene duplications. Although the five genes share a remarkably high degree of sequence identity, they are expressed selectively in different tissues. Alternative splicing generates additional isoforms of each of the five growth hormones. This particular family member is expressed mainly in the placenta and utilizes multiple transcription initiation sites. Expression of the identical mature proteins for chorionic somatomammotropin hormones 1 and 2 is upregulated during development, while the ratio of 1 to 2 increases by term. Structural and expression differences provide avenues for developmental regulation and tissue specificity. [provided by RefSeq, Jul 2008] (NCBI Entrez Gene Database, 1443)

Genes (1):
- PRLR (prolactin receptor)

Link: http://www.guidetopharmacology.org/GRAC/LigandDisplayForward?ligandId=1443
